Organism: Homo sapiens
Source: singleCellBase
Tissue: Blood

Markers, PMID 32231223 (8):
LHX2, OTX2, PAX6, RAX, SIX3, SIX6, VSX2, ZIC1

Cell type: Eye field module, Blood
Papers: Identification of cell surface markers and establishment of monolayer differentiation to retinal pigment epithelial cells
